Relations of Homo sapiens HDDC2 in MSigDB transcription factor motif sets, through Pathway Commons

HDDC2 has its expression controlled by PAX2.